microRNA set: Cwc25
Species: Mus musculus
Database: miEAA, miRTarBase mature

microRNAs (15):
- mmu-miR-1195
- mmu-miR-1199-5p
- mmu-miR-139-5p
- mmu-miR-142a-5p
- mmu-miR-298-5p
- mmu-miR-3082-5p
- mmu-miR-3089-5p
- mmu-miR-340-5p
- mmu-miR-345-3p
- mmu-miR-5135
- mmu-miR-590-3p
- mmu-miR-665-3p
- mmu-miR-709
- mmu-miR-759
- mmu-miR-804
